Phenotype: Dry hair
Species: Homo sapiens
Database: Human Phenotype Ontology gene annotations
Description: Hair that lacks the luster (shine or gleam) of normal hair.
Identifier: HP:0011359
Parent terms: is a Abnormality of hair texture

Genes with this phenotype in their diseases (24):
- BCS1L (BCS1 ubiquinol-cytochrome c reductase complex chaperone): Bjornstad syndrome (OMIM:262000)
- SPINK5 (serine peptidase inhibitor Kazal type 5): Netherton syndrome (OMIM:256500, 2/2)
- KRT74 (keratin 74): autosomal dominant wooly hair (OMIM:194300, 14/14)
- PQBP1 (polyglutamine binding protein 1): X-linked intellectual disability, Golabi-Ito-Hall type (ORPHA:93947, frequent)
- GJA1 (gap junction protein alpha 1): oculodentodigital dysplasia (OMIM:164200, 2/8)
- SVBP (small vasohibin binding protein): neurodevelopmental disorder with ataxia, hypotonia, and microcephaly (OMIM:618569, 2/8)
- ARID1B (AT-rich interaction domain 1B): Coffin-Siris syndrome 1 (OMIM:135900, 1/9)
- SMARCA2 (SWI/SNF related BAF chromatin remodeling complex subunit ATPase 2): intellectual disability-sparse hair-brachydactyly syndrome (OMIM:601358, 1/3)
- KRT6B (keratin 6B): pachyonychia congenita 2 (OMIM:167210)
- FOCAD (focadhesin): liver disease, severe congenital (OMIM:619991, 1/14)
- RPL21 (ribosomal protein L21): hypotrichosis 12 (OMIM:615885, 13/13)
- TM2D3 (TM2 domain containing 3): neurocardiorenal malformation syndrome (OMIM:621379, 1/1)
- PPP1R13L (protein phosphatase 1 regulatory subunit 13 like): arrhythmogenic cardiomyopathy with variable ectodermal abnormalities (OMIM:620519, 3/4)
- ASL (argininosuccinate lyase): argininosuccinic aciduria (OMIM:207900)
- OFD1 (OFD1 centriole and centriolar satellite protein): orofaciodigital syndrome I (OMIM:311200, 1/7)
- NECTIN1 (nectin cell adhesion molecule 1): cleft lip/palate-ectodermal dysplasia syndrome (OMIM:225060, 1/1)
- LPAR6 (lysophosphatidic acid receptor 6): hypotrichosis 8 (OMIM:278150, 14/14)
- PTBP1 (polypyrimidine tract binding protein 1): STAD syndrome (OMIM:621495, 1/1)
- ERCC8 (ERCC excision repair 8, CSA ubiquitin ligase complex subunit): Cockayne syndrome type 3 (ORPHA:90324, occasional); Cockayne syndrome type 1 (OMIM:216400)
- KRT17 (keratin 17): pachyonychia congenita 2 (OMIM:167210)
- ERCC6 (ERCC excision repair 6, chromatin remodeling factor): Cockayne syndrome type 2 (OMIM:133540); Cockayne syndrome type 3 (ORPHA:90324, occasional)
- WNT10A (Wnt family member 10A): odonto-onycho-dermal dysplasia (OMIM:257980)
- GNPTAB (N-acetylglucosamine-1-phosphate transferase subunits alpha and beta): Mucolipidosis type II (ORPHA:576, occasional)
- PADI3 (peptidyl arginine deiminase 3): uncombable hair syndrome 1 (OMIM:191480)
